Organism: Homo sapiens
Source: BloodGen3 blood transcription modules
Method: co-expression across 16 blood transcriptome conditions

Genes (27):
- AGPAT4 (1-acylglycerol-3-phosphate O-acyltransferase 4)
- DHPS (deoxyhypusine synthase)
- FOXJ3 (forkhead box J3)
- GALNT1 (polypeptide N-acetylgalactosaminyltransferase 1)
- HNRNPUL1 (heterogeneous nuclear ribonucleoprotein U like 1)
- IL27RA (interleukin 27 receptor subunit alpha)
- LIN54 (lin-54 DREAM MuvB core complex component)
- LOC389787
- LOC441377
- LOC649548
- LOC731365
- LYAR (Ly1 antibody reactive)
- MALSU1 (mitochondrial assembly of ribosomal large subunit 1)
- MAN2A1 (mannosidase alpha class 2A member 1)
- HS.127310
- METAP2 (methionyl aminopeptidase 2)
- OCEL1 (occludin/ELL domain containing 1)
- RO60 (Ro60, Y RNA binding protein)
- RPS26 (ribosomal protein S26)
- RPS26P47 (ribosomal protein S26 pseudogene 47)
- SF3B4 (splicing factor 3b subunit 4)
- SOCS4 (suppressor of cytokine signaling 4)
- SPTAN1 (spectrin alpha, non-erythrocytic 1)
- UBQLN1 (ubiquilin 1)
- VPS35 (VPS35 retromer complex component)
- WASL (WASP like actin nucleation promoting factor)
- ZNF33B (zinc finger protein 33B)

Module: M16.81
Module aggregate: A6
